Organism: Mus musculus
Source: miEAA, GO Annotations indirect mature

microRNAs (7):
- mmu-miR-149-5p
- mmu-miR-181a-5p
- mmu-miR-301b-3p
- mmu-miR-30e-5p
- mmu-miR-324-3p
- mmu-miR-425-5p
- mmu-miR-7b-5p

microRNA set: positive regulation of metallopeptidase activity (GO:1905050)
